pretecto-mammillary tract
Danio rerio, Alliance of Genome Resources curated wild-type expression

Identifier: ZFA:0000266
Synonyms: pretecto mammillary tract; pretecto-mamillary tract; pretectomamillary tract
Parent terms: is a diencephalic white matter
Aspect: zebrafish anatomy

Genes expressed here (4):
- kiss2 (kisspeptin 2): (Adult, immunohistochemistry) PMID:32470472
- mpz (myelin protein zero): (Adult, immunohistochemistry) PMID:21452240
- pcdh19 (protocadherin 19): (Adult, RNA in situ) PMID:25612302
- prok2 (prokineticin 2): (Adult, RNA in situ) PMID:20102264
